X-linked cardiac valvular dysplasia
Caenorhabditis elegans, Alliance of Genome Resources disease annotations

A heart valve disease characterized by multivalvular dysplasia and regurgitation with more severe phenotypes in hemizygous males compared to heterozygous females that has material basis in mutation in the FLNA gene on chromosome Xq28.

Identifier: DOID:0111765
Synonyms: congenital valvular heart disease; CVD1; CVDPX; Dystrophie valvulaire associee a FLNA; EDS 5; EDS5
Parent terms: is a X-linked monogenic disease; is a Ehlers-Danlos syndrome; is a congenital heart disease; is a Myxoma; is a mitral valve prolapse
Evidence codes: IEA electronic annotation

Associated genes (1):
- fln-1 (Calponin-homology (CH) domain-containing protein;FiLamiN (actin binding protein) homolog): implicated via orthology, IEA based on FLNA (Hsa)
